# positive regulation of dermatome development (GO:0061184)

Organism: Mus musculus
Source: miEAA, GO Annotations indirect mature

microRNAs (7):
- mmu-miR-146a-5p
- mmu-miR-148a-3p
- mmu-miR-15a-5p
- mmu-miR-16-5p
- mmu-miR-19b-3p
- mmu-miR-27a-3p
- mmu-miR-98-5p
